batimastat
Homo sapiens, DSigDB

Evidence: Therapeutic Target Database

Inhibitor (6):
ADAMTS5, MMP1, MMP12, MMP2, MMP7, MMP8

Multitarget (3):
MMP1 MMP7 MMP2

Drug s (3):
MMP1, MMP2, MMP7
